Organism: Homo sapiens
Source: miEAA, miRTarBase mature

microRNAs (126):
hsa-let-7b-5p, hsa-let-7c-3p, hsa-miR-103a-3p, hsa-miR-107, hsa-miR-1184, hsa-miR-1205, hsa-miR-1245b-3p, hsa-miR-1252-5p, hsa-miR-1253, hsa-miR-1255a, hsa-miR-1255b-5p, hsa-miR-125a-3p, hsa-miR-126-3p, hsa-miR-1262, hsa-miR-1273h-5p, hsa-miR-143-5p, hsa-miR-149-3p, hsa-miR-15a-5p, hsa-miR-15b-5p, hsa-miR-16-5p, hsa-miR-17-3p, hsa-miR-1827, hsa-miR-193b-5p, hsa-miR-195-5p, hsa-miR-200b-3p,
hsa-miR-200c-3p, hsa-miR-203a-5p, hsa-miR-203b-3p, hsa-miR-214-3p, hsa-miR-218-1-3p, hsa-miR-23b-3p, hsa-miR-29a-3p, hsa-miR-3065-5p, hsa-miR-30b-3p, hsa-miR-30c-1-3p, hsa-miR-30c-2-3p, hsa-miR-31-3p, hsa-miR-3134, hsa-miR-3158-5p, hsa-miR-3159, hsa-miR-32-5p, hsa-miR-320a-3p, hsa-miR-330-3p, hsa-miR-335-5p, hsa-miR-340-5p, hsa-miR-3529-3p, hsa-miR-3612, hsa-miR-3619-5p, hsa-miR-3664-3p, hsa-miR-3667-5p,
hsa-miR-3689a-3p, hsa-miR-3689b-3p, hsa-miR-3689c, hsa-miR-3692-3p, hsa-miR-371b-3p, hsa-miR-3908, hsa-miR-3929, hsa-miR-3934-5p, hsa-miR-3944-5p, hsa-miR-424-5p, hsa-miR-425-5p, hsa-miR-4252, hsa-miR-429, hsa-miR-4290, hsa-miR-4433a-3p, hsa-miR-4478, hsa-miR-4534, hsa-miR-455-5p, hsa-miR-4649-3p, hsa-miR-4680-5p, hsa-miR-4695-5p, hsa-miR-4701-3p, hsa-miR-4722-5p, hsa-miR-4728-5p, hsa-miR-4768-3p,
hsa-miR-4793-3p, hsa-miR-485-5p, hsa-miR-497-5p, hsa-miR-5002-3p, hsa-miR-508-5p, hsa-miR-510-5p, hsa-miR-5186, hsa-miR-541-5p, hsa-miR-5690, hsa-miR-5692b, hsa-miR-5692c, hsa-miR-6165, hsa-miR-622, hsa-miR-650, hsa-miR-6512-3p, hsa-miR-661, hsa-miR-665, hsa-miR-6720-5p, hsa-miR-6736-5p, hsa-miR-6742-3p, hsa-miR-6744-5p, hsa-miR-6770-5p, hsa-miR-6779-5p, hsa-miR-6780a-5p, hsa-miR-6785-5p,
hsa-miR-6788-5p, hsa-miR-6799-5p, hsa-miR-6808-5p, hsa-miR-6838-5p, hsa-miR-6849-3p, hsa-miR-6867-5p, hsa-miR-6883-5p, hsa-miR-6884-5p, hsa-miR-6893-5p, hsa-miR-7-5p, hsa-miR-7106-5p, hsa-miR-7112-5p, hsa-miR-7158-3p, hsa-miR-7160-5p, hsa-miR-761, hsa-miR-764, hsa-miR-766-3p, hsa-miR-8082, hsa-miR-873-5p, hsa-miR-876-3p, hsa-miR-887-5p, hsa-miR-890, hsa-miR-922, hsa-miR-940, hsa-miR-944,
hsa-miR-98-5p

microRNA set: CRKL
